sno(s)RNA 3'-end processing
Arabidopsis thaliana, Gene Ontology annotations

Any process involved in forming the mature 3' end of a snoRNA family molecule, also referred to as an sRNA in Archaea.

Identifier: GO:0031126
Synonyms: sno(s)RNA 3' end processing
Parent terms: is a RNA 3'-end processing; is a sno(s)RNA processing
Child terms with annotated genes: box C/D sno(s)RNA 3'-end processing (3); box H/ACA sno(s)RNA 3'-end processing (1); poly(A)-dependent snoRNA 3'-end processing (8)
Aspect: biological process
Evidence codes: IDA direct assay

Genes annotated directly (1):
- La1 (La protein 1): involved in, IDA PMID:17459889

Further genes annotated to more specific terms (12):
AT1G54440 AT2G07110 AT2G32415 AT3G46210 AT5G35910 AT5G52490 FIB1 FIB2 NAP57 RRP4 RRP41 RRP41L
